insulin secretion pathway
Rattus norvegicus, Rat Genome Database Pathway Ontology annotations

Insulin secretion by pancreatic beta-cells is an important aspect of glucose homeostasis. A major component of glucose-stimulated insulin secretion is represented by the route dependent on the ATP-sensitive potassium channels. However, other contributions are also likely to promote insulin secretion.

Identifier: PW:0000674
Parent terms: part of glucose homeostasis pathway
Child terms with annotated genes: altered insulin secretion pathway (2)
Evidence codes: IMP mutant phenotype; ISO sequence orthology; TAS traceable author statement

Genes annotated directly (19):
- Stx1a (syntaxin 1A): ISO PMID:19295123
- Kcnb1 (potassium voltage-gated channel subfamily B member 1): TAS PMID:12830383
- Unc13a (unc-13 homolog A): ISO PMID:19295123
- Gck (glucokinase): TAS PMID:18774732
- Rab27a (RAB27A, member RAS oncogene family): ISO PMID:19295123
- Syt9 (synaptotagmin 9): IMP PMID:16165130; TAS PMID:18713958
- Cacna1d (calcium voltage-gated channel subunit alpha1 D): TAS PMID:16868246
- Slc2a2 (solute carrier family 2 member 2): TAS PMID:18774732
- Snap25 (synaptosome associated protein 25): TAS PMID:12830383
- Abcc8 (ATP binding cassette subfamily C member 8): TAS PMID:18940941
- Kcnj11 (potassium inwardly-rectifying channel, subfamily J, member 11): TAS PMID:18940941
- Stxbp1 (syntaxin binding protein 1): ISO PMID:19295123
- Cacna1a (calcium voltage-gated channel subunit alpha1 A): TAS PMID:16868246
- Cdc42 (cell division cycle 42): ISO PMID:19295123
- Cacna1c (calcium voltage-gated channel subunit alpha1 C): TAS PMID:16868246
- Syt7 (synaptotagmin 7): IMP PMID:17709608; TAS PMID:18713958
- Vamp2 (vesicle-associated membrane protein 2): ISO PMID:19295123
- Syt7_v1: IMP PMID:17709608
- Rab3a (RAB3A, member RAS oncogene family): ISO PMID:19295123
